# normal level of histone H3 in cell

Organism: Schizosaccharomyces pombe
Source: PomBase single-locus phenotype annotations

A cell phenotype observed in the vegetative growth phase of the life cycle in which the amount of histone H3 measured in the cell is normal (i.e. indistinguishable from wild type).

Genes whose perturbation gives this phenotype (2):
- alp13 (Clr6 histone deacetylase complex, chromodomain subunit Alp13/Eaf3): alp13delta (deletion, Western blot assay) PMID:23032292
- set2 (histone lysine H3-K36 methyltransferase Set2): set2delta (deletion, Western blot assay) PMID:23032292

Identifier: FYPO:0005336
Synonyms: normal cellular histone H3 level; normal histone H3 level during vegetative growth; normal level of histone H3 in cell during vegetative growth
Parent terms: is a normal cellular histone level
